Set: ChIP_TIP60_20946988
Species: Homo sapiens
Database: Harmonizome dataset ESCAPE Omics Signatures of Genes and Proteins for Stem Cells
Study: PMID:20946988
Set type: PubMedID
Association: gene-PubMedID associations by PubMedID of publication reporting gene signature
Measurement: association by data aggregation

Genes (660):
AARS1, AASDHPPT, ABCB8, ABCE1, ABHD11, ACTR6, ADAT2, ADPRHL1, AFG2A, AGPAT5, AIMP2, AKAP19, AKT1S1, AKTIP, ALDOA, ALG3, ALKBH5, ALKBH7, ANAPC10, ANAPC16, ANKRD49, ANP32B, AP2B1, AP4M1, AP4S1,
APEH, APLNR, APTX, AQR, ARHGAP11A, ARL2, ARMC5, ARPC1A, ARV1, ASCC1, ATAD3A, ATAT1, ATG9B, ATP13A1, ATP5F1B, ATP5F1E, ATP5PO, ATP6V0B, ATP6V1F, AURKA, AVIL, B3GALT4, B4GALNT4, B4GALT1, B4GALT3,
BANP, BATF2, BBS5, BCL2L1, BLM, BLOC1S1, BRCA2, BRD8, BRD9, BRIX1, BTF3L4, BTG2, BUD23, BUD31, C16orf90, C1orf74, C5orf34, C6orf89, CA5A, CALR, CAMK1, CAMK2G, CAPN10, CAPZA1, CARF,
CBLN3, CBR3, CBX3, CBX5, CCDC157, CCDC87, CCNT2, CCS, CCT6A, CCT7, CD274, CD2BP2, CDC123, CDC14B, CDC20, CDC5L, CDC73, CDCA5, CDH3, CDH5, CDK11B, CDK4, CENPL, CENPO, CENPU,
CEP250, CEP57, CEP95, CFAP96, CHI3L1, CHMP2A, CHTF8, CIB1, CIDEC, CILK1, CKAP2, CKS2, CLEC2D, CLIC4, CLPP, CLTA, COASY, COG4, COLGALT1, COMMD2, COPS5, COX20, CRAT, CSGALNACT2, CSNK1A1,
CSTF1, CSTF3, CTDP1, CTDSP2, CTSC, CYGB, DARS2, DBNDD1, DDX17, DDX19B, DDX39B, DDX5, DDX59, DEDD2, DHODH, DHPS, DHX38, DIDO1, DNAJB1, DNAJC30, DNAJC5, DPH1, DPH2, DPH6, DRC4,
DRG1, DTL, DTYMK, DUSP1, DUSP12, DYNLT2, ECD, ECE2, EDC4, EEF1A1, EEF1B2, EEF1G, EID1, EIF1, EIF2S2, EIF3B, EIF3C, EIF4A2, EIF4EBP1, EIF4EBP2, EIF5, ELAVL1, ENY2, ERH, ESPL1,
EWSR1, EXOSC2, FADS1, FAM149B1, FAM174A, FAM185A, FAM76B, FANCA, FASTKD4, FAT4, FBXO31, FBXO9, FBXW2, FDPS, FEN1, FHOD1, FNBP4, FOXA2, FSTL3, FUBP3, FUS, FZD5, GABPB2, GABRP, GADD45G,
GAL3ST4, GAPDH, GBX2, GDAP2, GDF9, GDPGP1, GGA3, GID8, GIT1, GJA4, GLB1, GMFB, GPC2, GPX1, GSK3B, GSTO2, GSTP1, GSTT2, GTF2F2, GTF2H1, GTF3C6, H1-2, H1-3, H2AC14, H2AC7,
H2AC8, H2AX, H2BC3, H2BC8, H3C3, H3C4, H3C8, H4C6, HAUS4, HBS1L, HDLBP, HELLS, HERPUD1, HMBOX1, HMGB2, HMMR, HMX3, HNRNPA1, HNRNPA2B1, HNRNPAB, HNRNPC, HNRNPU, HOMEZ, HOPX, HPS5,
HRAS, HS2ST1, HSD3B7, HSH2D, HSPA9, HSPD1, HSPE1, HYDIN, IARS1, IER2, IER5L, IFT38, IGHMBP2, IKZF3, IL23A, IMP4, IMPACT, INCENP, ING5, INPP5K, INTS5, INTS7, INTS9, IPO13, IRF2,
IST1, JAGN1, JMJD8, JRK, JUNB, KANSL2, KBTBD3, KBTBD6, KBTBD7, KCTD9, KDM8, KIF11, KIF18B, KIF20A, KIF4A, KIF9, KLF9, KLHL18, KMT5A, KMT5B, KPNA2, KYAT1, LAMTOR1, LAP3, LAPTM4A,
LARGE1, LEAP2, LIPE, LMAN2, LNPEP, LOC102288414, LRRC56, LRRN2, LRSAM1, LSM4, LYL1, MAP1LC3B, MAPK14, MARK2, MARS1, MAX, MCM3, MCM4, MCM5, MCM6, MCM7, MCOLN1, MED22, MED7, METTL13,
METTL4, MGME1, MICOS13, MLX, MLXIPL, MMAA, MRE11, MRM1, MRPL13, MRPL21, MRPL38, MRPL41, MRPL49, MRPL51, MRPS7, MTBP, MTFP1, MTFR1, MTHFD1L, MTUS1, MYBL1, MYL11, MYO10, MYO1G, NABP1,
NASP, NAT10, NCAPD2, NDRG1, NDUFA6, NDUFA7, NDUFS1, NEIL1, NEK2, NFKBIL1, NFKBIZ, NFX1, NFYC, NME2, NOB1, NOL12, NOLC1, NOP58, NOTCH1, NPM1, NQO1, NR2C2AP, NSFL1C, NSUN2, NUBP2,
NUCKS1, NUCLEOLIN, NUDCD1, NUDCD2, NUDCD3, NUDT5, NUDT6, NUDT8, NUDT9, NUP133, NUP85, NUTF2, NXF1, OCEL1, OR8B8, PAICS, PAN2, PATL1, PCBP1, PCDHGA11, PCDHGB7, PCED1A, PDAP1, PDC, PDCD2,
PDCD6IP, PDE8A, PDK3, PDZD11, PER3, PERP, PEX12, PEX3, PGK1, PIP5K1B, PIP5KL1, PJA2, PKD1L3, PLCB3, PLGRKT, PMF1, PMM2, PMS2, PNPLA7, PNPT1, POLR1G, POLR3B, POMK, PPIL1, PPIL2,
PPOX, PPP1R10, PPP1R13L, PPP1R14B, PPP1R15B, PPP1R3B, PPP2R1A, PPP4C, PPP4R3A, PRC1, PRCC, PRDX3, PRDX5, PRKAR2A, PRKDC, PRMT7, PRRC2B, PSAT1, PSCA, PSMA4, PSMB7, PSME3, PSPH, PSTK, PTMA,
PTPA, PTPN14, PTPRCAP, PTPRT, PTRH2, PUF60, PXMP2, QRICH1, QTGAL, QTRT1, RABAC1, RACK1, RAD1, RAD23A, RAD51C, RAD54L, RAP2A, RASSF5, RBM39, RBMY1A1, RBX1, RCC2, RDH5, RFX1, RGS14,
RGS20, RHBDD3, RHBDF2, RHOF, RNF133, RNF207, RNF4, RPGRIP1, RPL10A, RPL12, RPL13, RPL21, RPL22, RPL23, RPL3, RPL30, RPL32, RPL36, RPL37A, RPL41, RPLP1, RPS10, RPS11, RPS14, RPS17,
RPS18, RPS19, RPS27A, RPS28, RPS3, RPS9, RRM2, RTN4RL1, RUMY1, S100PBP, SAP18, SART1, SATB2, SEC24C, SECISBP2, SELENOS, SERTAD3, SET, SF3A1, SF3B3, SFXN3, SIGMAR1, SIN3A, SLBP, SLC1A4,
SLC20A1, SLC20A2, SLC25A3, SLC26A8, SLC2A4, SLC30A1, SLC35B1, SLC35E1, SLC43A2, SLC7A1, SLC7A6OS, SLIRP, SMARCA5, SMIM19, SMIM8, SMNDC1, SNRNP70, SNRPE, SNTB2, SNX30, SNX5, SOX6, SPG7, SPMAP1, SPSB3,
SRD5A1, SRSF1, SRSF7, ST7L, STAG3, STC2, STRADB, STRN3, SUMO2, SUPV3L1, SURF1, SURF2, SURF6, SYNGR1, SYNPO2L, TACC3, TAF12, TAF15, TARDBP, TARS2, TBC1D10B, TBC1D17, TGS1, THAP7, THRAP3,
THTPA, THUMPD1, THUMPD3, TIAL1, TIMM21, TLR3, TMA16, TMCO1, TMEM129, TMEM151A, TMEM179B, TMEM184C, TMEM185B, TMEM186, TMEM68, TMEM97, TNRC18, TOM1, TOMM20, TOMM22, TONSL, TOP2A, TPP2, TRIM27, TRIM35,
TRIP13, TRMO, TRMT10A, TRMT112, TRPM7, TSC1, TSSK3, TSSK4, TTC9C, TUBA3C, TUBB, TUFT1, TUT1, TXNDC12, TXNL4B, UBAP2, UBE2C, UFSP2, UQCC1, UQCRQ, USE1, USP4, UTP25, UTP4, UTP6,
VARS2, VBP1, VCPIP1, VMA22, VMP1, VPS16, VPS36, VPS52, VPS53, VPS72, WDR12, WDR3, WDR31, WEE1, WWOX, YARS1, YIF1A, ZBTB21, ZBTB44, ZC3H10, ZC3H11A, ZCCHC7, ZFAND2A, ZFHX2, ZFP64,
ZFPL1, ZMAT2, ZNF146, ZNF428, ZNF526, ZNF644, ZNF689, ZNF704, ZNHIT2, ZPBP2
